# PMC8528285-pbio.3001085.s010.xlsx-Fig 7A-MAX KO TESTES MAX

Organism: Homo sapiens
Source: Enrichr library Rummagene transcription factors
Set type: gene sets mined from supplementary tables of open-access papers
Resource: https://rummagene.com/

Genes (575):
CFHR2 IDE ARG1 PDS5A RABGAP1L SIRAL1 DOCK10 FNIP1 CDYL2 CREG1 CAMSAP2 SAMD5 PPM1L RECK RASSF5 LRRK1 EGFR B3GALT5 MYO3B RBM47 FGF12 THSD7B FASTKD2 PXYLP1 ARHGEF12
CDH12 PPP1R14C PCNX1 RCAN1 PHIP ABTB3 MOGAT1 MON2 ZDHHC14 NBR1 HPSE2 MFN2 ZFYVE16 ARAP1 RRP15 DAPK3 TNIK NMT1 HMCN1 HACE1 ARHGAP32 RASGRF1 PLXDC2 SYT14 PCDH9
SP110 G3BP1 REXO2 CNTRL FOCAD FILIP1L MBOAT2 SIK3 ATP8A1 LINGO2 STK3 NDST4 BAZ2B BFSP1 FNDC3A CRPPA MINDY2 SNX25 ABCA13 BZW2 RERE LOXHD1 PNPT1 HHAT GPR180
DENND10P1 TMCC3 NRXN1 CAMTA1 ITGAD KCNK12 USO1 SRA1 ACAP2 RPAP2 CDK14 D2HGDH FLRT1 SP140 TTC28 NEO1 ST6GALNAC1 TTC17 QTGAL PLCB1 SCEL MYRFL EMC2 ATXN3 FAM3D
GABPB1 TASP1 DCLRE1C PAXIP1 PRUNE2 ASAH2 DMGDH TMCO4 DOK6 STAG1 MDGA2 DPH6 NPAS3 GRIK2 SUGCT CDKN2A ANKFY1 ABCG5 GABRB3 NCAM1 PCMT1 SNX29 ATL1 VPS41 UNC80
SH2D4A FRAS1 DPH5 TBCCD1 ANKRD44 HOOK3 NCBP1 CEP128 GRIA4 RYK DYNC1I1 KLHL31 HMBOX1 DYNLRB1 RAI14 PUM2 CPEB3 CNTN4 RBPMS CTNNA3 SPATA16 LONRF2 SLC17A2 GLT6D1 GALM
FLNB FNBP1 TRAK1 CATSPERB SLC44A5 FNDC3B SECISBP2L XKR4 CENPO CCL28 HRNR TSNAX SRSF10 DHX32 NALCN AFAP1 APOOL RALGAPA1 PCCA LMO7 CSF2RA RFTN2 NCOA1 TNR CDCA7L
ADCY2 EPM2AIP1 CHL1 HSPG2 DLGAP2 COLEC12 SHROOM4 METTL8 LYST TMEM163 NSUN4 ATP2A2 FUT8 INPP5A KIF24 MASTL GABRP MSH2 HJURP PPP1R9A CPNE8 CDK8 TIAM1 POP1 EZH2
BMS1 ORC4 EYA3 CACNA1D CCDC171 RSBN1 ARNT SPAG9 PRKD1 ZFAND3 CEP112 PIAS1 SPATA6 SSR1 GRM7 BROX MEGF10 ARHGAP21 CCDC122 PHEX SNTG1 PPP6R1 WDR76 ACYP2 PDCD7
CDH11 ATP6V0A2 KDELR2 UGGT2 TRPM1 OSBPL1A ORC5 CUL5 LARS2 FCGBP NXPE3 MACROD1 RBM25 EPM2A RASSF4 LEPR RAPGEF6 USP6NL ERCC6 MTUS2 SNX6 NTN4 GSE1 RAD51B LAMA2
MAP4K3 FBXL19 SP140L TBC1D5 TANGO6 CNGB3 GPHN MTMR12 CELF4 ANKRD12 MINPP1 KLHL18 GLP2R PFDN4 NTM STXBP5 PRIM2 TTC34 SNX9 MSL2 PAK5 SCFD2 ST8SIA5 NRG3 CDH18
BMP5 MLH1 CDH6 OSBPL8 PTPRD CLIC5 MCOLN3 MPPED1 KLHL7 NUBPL BIRC2 NCOR2 ADAMTS3 PEX1 KLHL2 PIP5K1B MPPED2 MIGA1 PLS1 NKAIN2 SLC4A4 SPG11 SERPINI1 LPIN1 FAF1
EIF4ENIF1 NET1 POU6F1 PREX2 TLR2 WWC2 LPCAT1 SLIT2 ZBTB20 DOCK2 DYTN KANK1 UTP20 BFAR RNF150 TTLL7 SSBP2 SMYD3 FANK1 SIPA1L1 CLEC6A AP1B1 GALC SMAD2 SORBS1
RPS6KC1 FAM168A TRAPPC9 PPM1E TRPM8 HSD17B11 LMF1 MED8 FANCC TPP2 TENM3 AGBL4 FMN2 CCNF KCNH5 CCDC91 SOX6 PATE2 ASTN2 SLC39A12 ERG ACAP3 NR6A1 GRID2 COL4A4
HEPHL1 GALNT13 VRK1 MROH7 UQCRC1 JARID2 KRT28 RBP7 SZT2 LCORL ALPK2 FBXW7 UXS1 FANCI SLC38A9 RORA MAGI3 FGF14 LRRC49 SPATA1 AIDA OTUD7A ALKAL2 GRIP1 TMED6
ATP2B2 KCNAB1 RBFOX1 CELF2 NAV3 MEPE RAB22A NOVA1 ZFP64 VPS45 ARSB GSPT1 CAMK1D IFT122 STXBP6 GRIN2A STAM2 TMEM125 DYDC2 BPTF TDRD1 SOS2 PLK5 PRKCA INTS9
PDE4D POLD3 EIF2AK4 CSMD1 ITK ATG7 KCTD16 ARHGAP26 SP100 CSMD2 COIL MID1 RAN SPO11 MAGI2 TBC1D32 MUC4 DUSP5 CEP162 ATRNL1 FBRSL1 CDKL3 CADPS2 EIF2B3 USP6
DHX8 CLDN17 MAML2 NTRK3 SENP1 BBS9 TACR3 CALN1 EIF5 SYNE1 PPP2R5E DTL ENPP6 RBFOX3 CMC1 DEUP1 CLDN14 ST3GAL4 MIPEP SNX29P2 ZRANB3 GAS7 MYMK DAPK1 TSGA13
THSD7A MRPS18A GNAO1 BEND5 AVEN INPP4B HIBCH ALPK1 NSF GABBR2 ROBO2 CMSS1 SNCA GPR158 MIPOL1 ANPEP SIAH2 ANKRD7 GALNT16 CNTN5 SLC7A14 GRPEL1 ERCC3 SH3RF3 GOLT1B
PRKCB NSMCE2 DENND2B PDPK1 EIF2D ANK1 RARS2 UGT3A1 SCNN1A UNC13B PRKN FNDC1 MINDY3 SDK2 TPK1 UBC SCAPER KCNK9 FOXP2 DENND10 DIS3L2 ANKRD42 ACOT7 BRI3 ARID1B
FRMD3 MORC1 ATXN7 CNKSR3 ARB2A ITPR2 RHO SPATS2 AP3B2 GULP1 DNAH8 PPHLN1 FBXL7 EYA4 PDPK2P MAT1A FGF18 DNAI3 AK5 HERC2 KLF12 PLCL2 PTPRT FIG4 SMO
DIP2C PPP2R2B FILIP1 UGT3A2 QRSL1 DTNA USP32 RREB1 MATN3 MYCBP2 MIEF1 PIGX THADA SPACA7 USP34 CCDC93 MERTK TRIP4 ABI3BP CATSPERT HES3 EEF2 SMG1 NCF4 ACADL
MLC1 ST8SIA6 TTC13 MBNL1 SFI1 RFX8 ST6GALNAC3 CFHR1 POLR3B ZSWIM6 CD247 ANKAR GFRA1 GLT1D1 ULK4 LHFPL3 HDAC4 TUSC3 LGI1 GLRA3 COPG2 CACNA1B NDST3 INTU SNX24

Study: PMC8528285
